collecting duct development
Homo sapiens, Harmonizome dataset GO Biological Process Annotations 2025

The process whose specific outcome is the progression of a collecting duct over time, from its formation to the mature structure. The collecting duct responds to vasopressin and aldosterone to regulate water, electrolyte and acid-base balance. It is the final common path through which urine flows before entering the ureter and then emptying into the bladder. (Gene Ontology, GO_0072044)

Link: http://amigo.geneontology.org/amigo/term/GO:0072044
Set type: biological process
Association: gene-biological process associations from curated gene annotations
Measurement: association by literature curation

Genes (7):
DACT2, PAX2, PKD1, PTCH1, SHH, TFAP2B, WNT7B
